GO term: regulation of thiamine biosynthetic process
Species: Saccharomyces cerevisiae S288C
Database: Gene Ontology annotations
Description: Any process that modulates the frequency, rate or extent of the chemical reactions and pathways resulting in the formation of thiamine.
Identifier: GO:0070623
Synonyms: regulation of thiamin biosynthetic process; regulation of thiamine anabolism; regulation of thiamine biosynthesis; regulation of thiamine formation; regulation of thiamine synthesis
Parent terms: is a regulation of vitamin metabolic process; is a regulation of sulfur metabolic process; is a regulation of alcohol biosynthetic process
Regulates: regulates thiamine biosynthetic process
Child terms with annotated genes: positive regulation of thiamine biosynthetic process (3)
Aspect: biological process
Evidence codes: IMP mutant phenotype

Genes annotated directly (1):
- HST1 (histone deacetylase HST1): involved in, IMP PMID:20439498

Further genes annotated to more specific terms (3):
PDC2, THI2, THI3
